GOBP_ESTABLISHMENT_OF_LOCALIZATION_IN_CELL
Homo sapiens, MSigDB 2026.2.Hs, GO biological process

establishment of localization in cell

Exact source: GO:0051649

Members (1791):
VPS16 HLA-DRB1 AKTIP REPS2 LUZP4 VDAC2 MICALL1 SCP2 SYK CHMP1A PIK3R1 COMMD10 SSB BBS5 GRK2 PIK3CG MYO1D GATA1 NSFL1C SLC38A2 TBC1D20 TERF2 YIPF6 BRSK1 GRAMD1A
BBS4 VAPB BORCS6 MIR210 RAB3A INPP5F CORO1C BNIP3 CD84 FAM91A1 SEC16B NAGPA PLEKHA8 NSG2 PICK1 EIF2D IQSEC1 DNAJC5 NUP155 HSPA8 SLC30A4 PRKCB LYN SELENOT BECN1
DVL1 CLTA MLPH TRIM27 AMPH TOMM70 TPH1 AGK EPHA5 EP300 GHRL PDZD11 HSPA1A UBXN6 CALM1 FCHO2 SH3GL2 SLC25A38 TBC1D10B SUN2 LCN2 DYNC2I2 ENKD1 CCL3 ABCD1
GCG WLS ARF6 B3GAT3 ATP6V1C1 DYNC2I1 RANGAP1 VPS35L SFPQ TIMM10 TRAPPC9 SLC6A13 GPR158 CLTB NUP50 GRAMD1C DNAAF11 DRD2 HSPA4 ARRB1 POM121L2 KIF13A DDX25 PRP4K RAB12
SYT1 HEATR5A GNPTAB GPN1 SEC22A CORO1A TOMM20 MAP1A XPOT NPAP1 LSG1 MICALL2 SETD2 VPS18 GPM6B NUP88 DTX3L MAP2K2 NSG1 SELENOS NDUFA13 ATP6V1G3 SNX4 SPI1 NXF5
SUMO1 PSEN1 DTNBP1 CHP1 KCNK16 LMNB2 SMG1 SPAG17 SYNE3 LLGL1 SLC18A3 FHIP1A TMEM106B AP3D1 IFT80 COMMD1 DAW1 RAB38 MYO19 DESI1 TERT ZFAND2B BCL3 SUFU FSHB
DNAJC6 MILR1 MIR185 TRAPPC2 GRIP1 SDC1 ATP9A NOP9 EGR2 PEX3 ANK1 PICALM UBR5 RPH3A POM121C MAGEL2 MLXIPL ENY2 PPP6C ZBED6 RABGEF1 MEF2C OXA1L LEP RUFY3
MGRN1 BCCIP CRYAB VPS28 CLASP2 KIF12 AP1G1 ADAR CLASP1 CDK1 CAMSAP3 USO1 NDFIP2 SLC6A3 DYNC1LI1 TIMM50 SPAG5 DIAPH1 BLOC1S1 CREB3L2 GOLT1B LIN7A RUFY1 SLC25A20 HNRNPU
ARF3 DENND2A CDC42 SDAD1 SLC4A8 COPG1 SLC9B2 RIMS3 STAU1 LDLRAP1 ARL4A ABCA1 GRPEL1 HSPD1 ATXN1 OOEP TUBA1C AHCTF1 CEP290 NR4A3 VTA1 YIPF4 WASF1 GPER1 KIFBP
KIF1B SPAST REPS1 LMAN1 AP4B1 EHD1 WDPCP LDLR EXOC6B SEC23A IPO8 DYNC1H1 YWHAH UXT SNX8 GRN BET1 TIMM22 THOC7 FNBP1L ABCD4 SAPCD2 ANXA3 GSG1L PAM16
TAMALIN ATP6V0A4 DDX39B UPF1 SYNJ2 KIF28P TMCC1 ATP6V0A1 HAP1 AP2B1 NDEL1 NAPA DNM2 P2RX1 RIMBP2 AP1S1 SHISA5 NMD3 FHIP1B CHCHD4 KPNB1 SNCA NBR1 STX6 CEP83
ARMCX2 TOMM7 PHB2 SCN11A LCP1 IPO4 ITGB1 SNX6 CHMP3 CALM3 STX16 TRAPPC3L CUL3 ERGIC3 VPS26B SNX16 GPR45 STXBP2 CLN5 ATP6AP2 KLHL20 FAM53C TMED10 RAB13 STX1B
CCDC22 ECT2 ADCY8 WNT7A LINC01134 PIP4K2A RAB1A UNC13D COG7 ABCA13 TEX261 TFG TIMM17B C9orf72 SYT17 AP4M1 GATA2 USE1 ANKRD27 RABEP1 COMMD4 KPNA4 ROCK1 SERAC1 THOC3
JUP OSBPL1A CCDC93 TRAK2 TRIM58 BAIAP3 SLC17A8 STAM2 IQSEC2 HPCA CEP131 PRKD1 SDC4 TMEM41B RETREG1 SURF4 CDR2L CASK PLEKHM1 ACTN4 STAM CENPE ENTR1 KIF23 ADGRE2
CDC50A PIKFYVE MIA3 KPNA5 CLIP3 TUBB SAMM50 VPS36 PLEKHA8P1 RGPD1 ATG7 UBAP1 IFT43 NUMA1 TRAM1 IL33 PLD2 NUDC RANBP2 BMP4 ATP6V1H NUP98 SNAPIN LCA5L POM121B
HLA-F PIK3R2 FBXO45 RABGGTA GPIHBP1 SPAG9 SSR4 CHMP4C SLC22A3 RINT1 CEACAM1 TRAPPC5 NUP214 PPP3CA RAB1B AKAP8L TRIM37 COG3 SEPTIN5 YIF1A KIF22 KIFC1 VPS29 STON2 ARMCX3
SYN1 RAB18 ABCD2 PEX6 LGALS9 EPS15L1 CD160 SLC6A11 SDCBP SMG7 TESK1 CARTPT TFRC STX10 MCTP1 RAB11FIP4 FEZ1 ATP2A2 SNAP29 HSBP1 STX12 APP TACC2 RAB6C YIF1B
STX4 VPS37B RANBP17 SCFD2 RANBP6 IFT22 NPC1 CACNA2D1 SLC66A2 OAZ3 SLC32A1 TRAPPC2L IFT56 NLGN2 RBM8A RAB4B TRAPPC13 DENND3 SNF8 STARD3 DCTN2 EFNA5 TMEM97 FER1L5 IFT54
IFT81 TRAPPC12 VTI1B STBD1 NEAT1 ACTR10 ATP6V1B2 YWHAE TBC1D13 TIMM17A PHETA1 GRP COMMD3 SLC17A5 CASC3 FAM53A SLC22A2 PEX5 CCS GPSM1 ARC EIF6 LRP1 SEC23IP WASHC1
MICU3 STX3 CABP1 NDFIP1 LONP2 LAMP1 RAB1C FAM76B DOC2B PRR5L TMED4 WNT3A MYBPC3 ANKRD50 PTPN23 RAB3GAP1 NCOA4 RANBP3L AP1AR ALDH7A1 GOPC ARV1 SNX2 ARSB KLHL12
TOMM20L NPC2 MSN RAB11FIP5 ABCB10 SLC25A13 FES CTSA PEX2 SSR2 BORCS5 SLC25A29 LLGL2 TIMM9 CHRM1 ITSN1 SORL1 LIN7B UPF2 ANXA2 SNX10 KIF18A PNOC MAPK8IP3 SPHK2
SLC17A9 MTMR2 DOCK7 HIF1A NRXN2 ARL4C DYNLRB2 IPO7 HCLS1 PTPN1 RSRC1 SEC16A ATP6V0D2 ARHGAP8 PLAA WDR19 CCDC186 NXF1 UBXN2B AKIRIN2 SGSM2 NGFR NLRP5 UNC93B1 RAB31
ADCY5 ARL14 RAB22A RAB28 SNX17 GRPEL2 HDAC6 UBB AP3M2 ANXA8 CTAGE15 PREB SLC6A12 CBL ARL5C LRPPRC SSX2IP FLVCR1 PRKCG RAN AAAS OAZ1 ZC3H12A VAMP7 BUD23
SEC62 KHDRBS1 TRPM4 CD81 STK11 COMMD5 TPR IFNG DDX19A ARFIP1 TRAM1L1 NUP205 GGA1 CRYZL2P-SEC16B AP2S1 PRRT2 IFT25 IFT74 CPT2 WDR91 ARMC10 HGSNAT CTAGE6 WNK1 ANP32CP
MTM1 NCBP2L SPIRE1 COPZ1 CTAGE9 CDKN1B HEATR5B KIF5C COMMD8 SFXN3 TRIM23 GPR143 VPS4A PRKN SEC22B SLC25A2 SYT2 RCSD1 RAB5C FRAT1 ISCU MTX2 CHMP1B ACTR1A TGFBRAP1
SLC45A1 TFR2 TBC1D10C GAS1 CHMP4B CITED1 NRBP1 WASHC2A SKA1 PPP3CB MYO10 PLA2G3 RUFY4 CPSF6 SNX33 CCR2 COPS5 AP5M1 GCC2 CFL1 CHMP6 SEC61G ARL4D MPPE1 SCAP
VPS4B RAB11B USP9X PIK3R4 MAK OTOF RILP MTCH2 ARHGAP21 SNCB GRIP2 SFXN4 SEC24D UBE2I ARL8A MYO5B SYT9 CTNNB1 POM121 VTI1A CCHCR1 CHMP5 ALKBH5 MIA2 VAPA
UNC13C VPS39 RAB27A AP1M1 PTTG1IP MAP6D1 EIF4E EMD SGPP1 PPP1R10 FERMT1 VAMP8 LEPROT ANKLE1 NDRG4 UBE2O SYNGR3 ZC3H11B KIF17 SNX32 NDE1 ZC3H11A SNX13 THOC1 RAB35
AP1G2 RAMP1 RAP1A TNNC1 LAPTM5 PRKAR1B CDH2 SDCBP2 SNAP47 NUP210 SNX3 NPTX1 KIF1A TACR2 KIF27 STX8 M6PR PDPK1 SLC30A3 COX18 SEC61A2 PEX26 PPFIA3 AP5S1 STK25
CLEC16A ALDOA ATP2A1 RIC1 MAPK3 FYCO1 HSP90AA1 FAM53B NEMF PKHD1 CD24 YIPF5 MAGOHB USP46 KIF15 XPO5 SPRN KLF7 PRKCD SMG5 LMAN2L XPO1 CRACR2A TIMM29 MIR27B
CALY IFT52 RAB7B DRD4 CILK1 MISP NLRP7 PKD1 MAVS GPRC6A HIKESHI CSPG5 UCP2 C2CD2L VAMP4 MGARP TOMM22 STAU2 BORCS7 RILPL2 OAZ2 PEX1 GDNF BICD2 CPLX1
NUP133 SYN3 DLG2 TMEM126A IRGM SORT1 CCDC66 COPG2 STXBP4 APBA1 BBS7 PRKACA FUZ ATP6V1G1 AP3S2 AIFM1 SMPD3 BLOC1S6 PCNT RAB9A ZFYVE9 ACTR1B ALS2 GPLD1 VPS37A
ACAP2 SLC2A2 PLEK ALYREF MRGPRE TACC1 GPN3 DENND10 VPS37D IFT172 SLC18B1 RAB23 STXBP1 PDCD6 TIMM8A TOMM34 KIF6 NCKAP1L FCER1G VPS52 EPS15 ATP6V1B1 SLC30A1 PEX5L TMED2
CPT1B TRAPPC3 OPA1 TOMM40 KIF16B MAPT CCDC88B SV2A VPS26C NCDN GNAQ TRAPPC4 ATP1B1 AP5Z1 FYTTD1 LYSET SYNE1 GRM4 KIF2C RFTN1 HIP1 CDK5RAP2 VPS26A SEM1 TTC21A
SLU7 PREPL DNAJC19 SH3TC2 RGPD3 APPBP2 SARNP ALS2CL FLNA STAT3 ATP6AP1 MLLT6 OSBP ATP2A3 CHRNB4 HOOK3 YTHDC1 NXF2 F8A1 UHMK1 NRDE2 NUP35 NOTCH1 THRSP SNAP25
STRADB ASPH TAP2 TSPO2 MTX1 PEF1 IQSEC3 ATAD1 VIPAS39 BLTP1 EXPH5 NADK TMEM108 RNF126 SKA2 C2CD5 MAPRE1 COPB1 XPO7 GSK3B NPM1 CPT1A ATP6V0D1 CCDC88A RAB44
HEATR3 YWHAB MAPK1 MMP12 VPS25 TRIM46 DYNLRB1 CDKN1A IKBKG FCGR2B ZFAND1 GNAO1 RPS15 PIK3C3 CACNB4 ACTG1 CDK5 SKA3 NR1D1 PARK7 CD74 ICE1 SRP54 BEST1 RBSN
KIFAP3 ZBED3 PCLO MCFD2 BLOC1S5 FGR ARHGAP1 EZR INTU ADORA2A SEC13 DYNC1I2 SYTL3 TMED9 DRD1 SLC18A1 MFSD1 GNAS MALT1 ZWINT DMAP1 DOP1B RGPD4 TNPO2 CETN2
ATP6V1D IFT122 EHBP1 ANP32A DENND1A SRC TOMM5 TMEM94 COPA ACTN2 RAB43 AP3B1 ARF4 CAMK1 SPDL1 SUSD4 ATP6V1G2 SLC6A1 POLDIP3 SNX27 CALM2 CTTN SSR3 VAMP3 EFNB2
KIF20B RGPD8 TIMM44 CHMP7 STRADA FERRY3 SEC22C SYT13 RAB11FIP2 RAB29 SEC24A NEFL MX1 PPARD SAR1B PLS3 TBC1D17 BCAP29 RTN2 SYT5 KPNA1 MAIP1 MYLK HSPB1 RAB11FIP3
GNAI1 SNCG NUP43 CENPA DST PIP5K1C RAB8A IFT57 EMP2 DYNC2LI1 AP2M1 IPO11 TRAPPC1 CHTOP KPNA6 THOC2 KIF5A SYTL2 IGF2R ERH AP5B1 SPG11 RBM33 SCARB2 MPC1
CLTRN CRYAA NKG7 ABCA2 SLC29A4 KPNA7 ANP32B RPGR NRXN1 HERC2 ATP13A2 RAB2A TRPA1 TRAPPC8 DHX9 GPRASP1 MECP2 MYO6 EPG5 IFT140 SNPH RANBP3 CCZ1B KIF1C FMR1
AP2A1 DYNLT3 AGAP2 ANXA8L1 WASHC5 TMED6 TMCO6 PHETA2 NF2 ROMO1 BCAP31 SUN1 WDR81 RBM10 LIMK2 CTAGE4 SLC17A7 ABCG1 IFT70B VPS13A VPS13C CALR TMED1 TBC1D10A CDK16
SEC63 TRPM5 TRIP11 TMED7 ADRB2 GRAMD1B SRSF10 SYN2 USP6 FMN2 EXOC6 CPLX2 RAMP3 TTC21B YIPF7 LRRK2 STX7 WDR35 IFI27 NUP107 SNX7 NDC1 PAFAH1B1 BICD1 DLG1
TRAPPC6B SORCS2 AKT1 NUP160 ACBD3 STRIT1 PEX16 WASHC3 SCRIB RAE1 SRPRA PIM3 SHROOM2 EFCAB7 CLTC VPS8 TMEM50A ARPC3 SYNRG KIF21A ITSN2 TIMM10B CBLB HGS MPDZ
NEFH SNX15 MON1B ASPSCR1 STX18 STK4 RGPD5 RIMS4 BET1L ZIC1 SEC61B SAR1A RANGRF SNX9 CLNK KIF3A ERGIC2 IGHE MCM3AP YWHAZ TLE6 AP1M2 ABCD3 RIOK2 CGA
PNKD GRIPAP1 WIPI1 PINK1 RGPD2 BORCS8 ARL5B LEPROTL1 RAB5B ATF2 KPNA2 SNUPN VCP TIMM21 HCK TRAPPC2B HOOK2 PABPN1 SLC6A4 SNX30 TMED5 SQSTM1 MPC2 EFR3A TRAPPC6A
CSNK1D SYNDIG1 VDAC3 CD177 VDAC1 ZPR1 TRARG1 RAPGEF4 CDH1 MAP1S TMED3 NXF3 SNX31 DYNLT2B KLRF2 IRGQ CPLX4 BLOC1S4 LAMP2 MAP2K1 BGLAP ATP6V1A RILPL1 SOD1 KLRC2
GNPTG RAB8B NFKBIA CANX PCM1 SRSF3 GLTP TMF1 SLC25A40 CHMP2B ZFYVE16 RDX MYLK2 PDCD10 RAB3GAP2 MYRIP THOC5 DNM1 CSE1L FABP3 FLOT2 FSHR CADPS RABL2A PSAP
GFER IL1B RPH3AL CHML WASH6P PPFIA2 ATG5 AP3S1 DNAJC13 RALA CDAN1 SH3GL1 CLCN3 NLGN3 CCZ1 AP3M1 NAPG LIN7C ALMS1 VPS11 MRGPRX2 GOLGA2 STX2 NMU RIMS2
ARHGEF2 ARFGAP3 INPPL1 NUP37 NETO1 KIF5B HOOK1 PLN PHAX SYP PPP3CC TOMM6 CHMP4BP1 COPB2 ATP6V0C MX2 NCBP2 SLC2A4 TMEM230 TBC1D23 NUP188 MRLN VPS41 NXF2B RELCH
NAPB MKKS TRIM28 IFT20 DCLK1 TIMM23B STAR SNAP23 TRAPPC10 STON1 GAS6 LMNB1 TOR1A SCRN1 ZDHHC2 RETREG2 CADPS2 TRAF3IP2 RBM22 UNC13B RAB20 DDX39A USP7 SLN DOP1A
OCA2 MTX3 ARMCX6 SNX1 GIT2 ARHGDIA ADORA3 DENND1B ESPL1 IFT88 SSR1 VPS13B HRH3 GAK NUP62 TAC1 SGSM3 NLGN1 GOSR1 RAC1 PTEN FBXL20 GPSM2 VPS37C INSIG1
RAMP2 SNX18 SEH1L KIF2B ATG16L1 ZC3H11C DYNC1LI2 CHRNA3 ARL11 KPNA3 SNX5 KMO EHD4 KXD1 DNAJC27 TMEM50B RAB14 SYBU F2RL1 TARDBP SLC25A24 SYS1 SMURF1 CLN3 CDC50B
HYAL2 DYNLL2 EIPR1 RETREG3 PADI6 RAPGEF3 BICDL1 GLE1 ACD MAPK15 PACSIN1 DGKQ ARF1 PTPRN2 TULP3 EHD3 VPS54 SPIRE2 PEX19 RAP1BL ARL1 BTK DENND5A CHMP2A DNLZ
DYNC1I1 PLK3 SNCAIP WDR11 PER2 GPR15LG CLU HNRNPA1 TMEM87A SCFD1 MAP4 SYT8 CAMK2A PLA2G6 SCYL2 KIF14 RAB21 WASHC2C APPL1 CAMP BARD1 WIPF3 RHOT2 KIF7 RGPD6
TNPO3 MTMR4 TNPO1 RANBP1 SEC24B RAB32 AP3B2 NR1H4 RAB6D TSNARE1 WASL RITA1 DDX19B PDE8B UNC13A ARL17B SCG5 DMXL2 STX5 KIF3B PIK3CD AP1S3 GCKR MVB12B STEEP1
ITGB3 IPO13 SYNE2 XBP1 BLOC1S2 RAB6B RFX6 LAMTOR1 RNF139 F8A2 SRP14 AKAP5 PTPRN APPL2 AP1B1 STK3 BAG3 EHD2 RNF216 ZC3H11D BBS2 SIRT7 DCTN1 DNM3 PEX14
CTAGE8 MLC1 PLEKHF2 OPHN1 SIRT6 TUBA1B BRSK2 SEC61A1 LMAN1L IER3IP1 ADRA2A MREG RGS14 DOC2A TSPOAP1 NUP54 DPY30 BICDL2 VPS35 HMGXB4 CTBP1 PLA2G4E BTBD8 STX1A RIMS1
LZTS2 SLC30A2 NCBP3 TPCN2 TUBA1A SMAD3 MAGOH GGA2 EIF4ENIF1 VAMP2 SEC31A MAP2 GGA3 NUS1 SV2B TUNAR RAP1B TIMM13 TUB MAP6 NSUN2 MVB12A GAB2 NCBP1 POPDC1
MTCH1 STARD4 DENND1C TIMM8B NHERF1 TENM1 MCTP2 LMAN2 MOAP1 SLC1A2 SYT11 WHAMM NUP58 SLC39A14 ERP29 STXBP3 ABCC4 NUP42 SLC11A2 CACNG4 TOMM40L P2RY1 SLC18A2 DRD3 ATP1A2
IPO9 KAT5 SLC25A15 IFT46 JAGN1 SLC39A8 MON1A SEC31B NUMB KCNMB4 ARL8B PPP3R1 PEX10 PRICKLE1 CCDC88C NXT1 ARHGAP44 GPR151 NDC80 NEDD4 SEC23B ARF5 TMEM53 BECN2 NUP85
TANC2 RAB19 TRAPPC11 GGCX HYOU1 MIR17 RAB11A KIF19 SYT4 CMTM6 C17orf75 VPS33A CYBRD1 S100A13 SFN LTV1 SLC6A2 DYSF UCP3 IFT38 SYTL1 ARMCX1 NECAP1 PLEKHF1 SNX11
CETN3 SEC24C TRAK1 CPLX3 CHM NSF TSC2 TMEM201 YKT6 RBM15B RAB6A CES1 CD63 COPZ2 STX11 LRRC7 IWS1 TBC1D14 SIL1 CNIH4 OXCT1 KHDC3L XPO6 SPTBN5 ANKFY1
TACC3 BLTP3B LAPTM4B LCA5 CHGA KIF25 SFXN2 GIT1 HSPA9 RAB9B NUSAP1 DAB2 WASHC4 IPO5 NXT2 CHMP4A TRAM2 PURA RABL3 RAB7A FCER1A TGFB1 UCP1 PEX13 ATP6V1F
RHOBTB3 APOD AGFG1 BCS1L INSC FOXA2 ANKFN1 BLOC1S3 VAMP1 ABCC8 VPS53 ARL5A ERC1 RAB24 KIF3C ITGB2 PEX12 MDFIC KIF4A NPY MON2 RIPOR1 SYTL4 PDCD6IP RAB3B
AP4E1 DYNLL1 PTPN14 ITGA4 DNAJC15 EIF4A3 HHEX ARFIP2 PEX39 RAB10 CD36 RAC2 ATG14 RPAIN ASF1B CIDEB FCGR3A VPS50 NUP153 RAB17 KIF18B FAM170A RABL2B GBF1 MOS
NUP93 SEPTIN8 PLD1 SP100 FHIP2A SYT12 RHOB DYNC2H1 WASH3P PEX7 TSG101 CCDC91 KIFC2 KIF9 LMNA LYST SYNJ1 LPAR1 JAK2 TBC1D5 NOS1 NRG1 ARL6 SYTL5 CAPN2
COMMD7 ABCA12 HTT PCID2 TIMM23 CASP3 SRI MPC1L NLRP2 PCSK9 E2F3 SLC22A1 RAB27B HNRNPA2B1 DMXL1 RGP1 ARCN1 CD300A CERT1 CDKN2A SNX12 LMTK2 COMMD6 KIF2A CLTCL1
PGAP1 NUTF2 HSPA5 DYNLT1 TINAGL1 BIN1 THOC6 CHP2 EHBP1L1 ASF1A ACTB VPS33B UFM1 MYOF NUP62CL STX17 BSN ARFRP1 VPS45 OSBPL2 COMMD2 KIF21B TMEM87B ZW10 CTAGE1
RBM4 SLC25A39 STX19 AP1S2 TOM1 MYO5A SMG6 SV2C IFT70A SFXN1 CACNA1B KIF20A MDM2 HDAC3 F8A3 EEA1 CLMN IFT27 XPO4 RAB5A COMMD9 EVI5 GOLT1A SFXN5 VAC14
HCRT RPL23 VPS51 KIF13B GJA1 KIT RASSF9 AP2A2 RHOT1 TAP1 SLC17A6 ELAVL1 CORO7 SYT7 RAB41 ITGAM
